Organism: Rattus norvegicus
Source: Gene Ontology annotations
Aspect: biological process
Evidence codes: IBA biological aspect of ancestor; IDA direct assay; IEA electronic annotation; IMP mutant phenotype; ISO sequence orthology; ISS sequence or structural similarity; NAS non-traceable author statement

Genes annotated directly (16):
- Adra1a (adrenoceptor alpha 1A): involved in, IDA PMID:14532911
- Cckbr (cholecystokinin B receptor): involved in, IMP PMID:17904218
- Crhr1 (corticotropin releasing hormone receptor 1): involved in, ISO
- Erbb4 (erb-b2 receptor tyrosine kinase 4): involved in, IMP PMID:17521572
- Grik1 (glutamate ionotropic receptor kainate type subunit 1): acts upstream of or within, ISO | involved in, IDA PMID:12533604
- Hap1 (huntingtin-associated protein 1): involved in, IDA PMID:20152113; IMP PMID:20152113
- Kif5b (kinesin family member 5B): involved in, ISO
- Nalcn (sodium leak channel, non-selective): involved in, IBA
- Nlgn1 (neuroligin 1): involved in, IDA PMID:12930820
- Nlgn2 (neuroligin 2): involved in, ISS; IEA; ISO
- Nps (neuropeptide S): acts upstream of or within, ISO | involved in, IBA
- Oxtr (oxytocin receptor): involved in, IMP PMID:11069593
- Tac1 (tachykinin, precursor 1): involved in, IDA PMID:19261870
- Tacr1 (tachykinin receptor 1): involved in, IMP PMID:19261870
- Zdhhc12 (zDHHC palmitoyltransferase 12): involved in, ISS; ISO
- Zdhhc3 (zDHHC palmitoyltransferase 3): involved in, ISO

Genes annotated directly: acts upstream of or within, ISO (4):
Adora2a, Ca2, Ca7, Prkce

Complexes and other annotated entities (1):
- NLGN1(-SSA-SSB) - NRXN1-beta(-SS4) complex: involved in, NAS PMID:16846852

GO term: positive regulation of synaptic transmission, GABAergic
Any process that activates, maintains or increases the frequency, rate or extent of GABAergic synaptic transmission, the process of communication from a neuron to another neuron across a synapse using the neurotransmitter gamma-aminobutyric acid (GABA).
Identifier: GO:0032230
Synonyms: up regulation of synaptic transmission, GABAergic; up-regulation of synaptic transmission, GABAergic; upregulation of synaptic transmission, GABAergic
Parent terms: is a regulation of synaptic transmission, GABAergic; is a positive regulation of synaptic transmission
Regulates: positively regulates synaptic transmission, GABAergic
